Organism: Caenorhabditis elegans
Source: Gene Ontology annotations
Aspect: molecular function
Evidence codes: IBA biological aspect of ancestor; IEA electronic annotation

Genes annotated directly (3):
- dnj-11 (DnaJ homolog subfamily C member 2): enables, IEA; IBA
- rack-1 (Small ribosomal subunit protein RACK1): enables, IEA; IBA
- srpa-72 (Signal recognition particle subunit SRP72): contributes to, IBA

Genes annotated directly: enables, IBA (10):
- cpb-1 (Cytoplasmic polyadenylation element-binding protein 1)
- cpb-2 (Cytoplasmic polyadenylation element-binding protein 2)
- cpb-3 (Cytoplasmic polyadenylation element-binding protein 3)
- dap-1 (mammalian cell Death Associated Protein related)
- eef-2 (Elongation factor 2)
- eif-2alpha (Eukaryotic translation initiation factor 2 subunit 1)
- F54B8.4 (Small, acid-soluble spore protein gamma-type)
- K10C3.5 (Elongation factor-like 1;Tr-type G domain-containing protein)
- sec-61.A (Translocon Sec61/SecY plug domain-containing protein)
- znf-598 (RING-type E3 ubiquitin transferase)

Genes annotated directly: enables, IEA (8):
- eif-3.K (Eukaryotic translation initiation factor 3 subunit K)
- F30F8.9 (Letm1 RBD domain-containing protein)
- eif-6 (Eukaryotic translation initiation factor 6)
- ZK1236.1 (Translation factor GUF1 homolog, mitochondrial)
- iff-1 (Eukaryotic translation initiation factor 5A;Eukaryotic translation initiation factor 5A-1;Translation elongation factor IF5A C-terminal domain-containing protein)
- iff-2 (Eukaryotic translation initiation factor 5A-2)
- ola-1 (Obg-like ATPase 1)
- letm-1 (Mitochondrial proton/calcium exchanger protein)

Further genes annotated to more specific terms (10):
abce-1, eif-1, eral-1, let-630, mals-1, mrrf-1, T25G3.3, Y47D3A.21, Y54E10A.11, Y82E9BR.18

GO term: ribosome binding
Binding to a ribosome.
Identifier: GO:0043022
Parent terms: is a ribonucleoprotein complex binding
Child terms with annotated genes: ribosomal large subunit binding (7); ribosomal small subunit binding (5); mitochondrial ribosome binding (2)
